# Microtubule motors (MMOT)

Organism: Drosophila melanogaster
Source: FlyBase gene groups

Dynein heavy chains (DYN-HC) (13):
- btv (beethoven)
- CG3339 (uncharacterized protein)
- Dhc1 (Dynein heavy chain 1)
- Dhc16F (Dynein heavy chain at 16F)
- Dhc36C (Dynein heavy chain at 36C)
- Dhc62B (Dynein heavy chain at 62B)
- Dhc64C (Dynein heavy chain 64C)
- Dhc93AB (Dynein heavy chain at 93AB)
- Dhc98D (Dynein heavy chain at 89D)
- Dnah3 (dynein, axonemal, heavy chain 3)
- kl-2 (male fertility factor kl2)
- kl-3 (male fertility factor kl3)
- kl-5 (male fertility factor kl5)

Kinesins (KIF) (24):
cmet, sub, Klp3A, Klp59C, pav, ncd, Klp67A, Klp68D, cos, Klp64D, Klp98A, nod, Khc-73, Klp31E, neb, Klp10A, Klp59D, cana, Khc, Kif3C, Kif19A, Klp54D, unc-104, Klp61F

Identifier: FBgg0001578
Parent terms: subgroup of Polypeptide conformation isomerases (PCISO)
Child terms with annotated genes: Dynein heavy chains (DYN-HC) (13); Kinesins (KIF) (24)
